# mRNA down in E16

Organism: Homo sapiens
Source: Enrichr library Enrichr Users Contributed Lists 2020
Set type: gene lists contributed by users
Resource: https://maayanlab.cloud/Enrichr

Genes (370):
CD74, AHCY, GSTM5, ACOX1, PCP4L1, IRF6, FABP1, PAFAH2, LONP2, PSG1, PAPSS2, LPIN1, UPB1, XYLB, AGPAT2, GCDH, ALAS1, GJB2, AGXT2, KLKB1, DECR2, ERBB3, PRODH, MSRB1, GAS2,
LURAP1L, SLC27A2, NDRG2, ATP11C, HAMP, CTSO, SQOR, GABARAPL3, STEAP4, EHHADH, CMBL, SULT1A4, ABCB11, PSG8, MYO1B, HAO1, VNN1, HSD17B4, NSMF, PGRMC1, PSG9, AASS, CBS, HSD11B1, ASGR2,
LCAT, HGD, BAAT, ENTPD8, VSIG4, CEBPB, CFH, SERPING1, C8A, PERP, FMO1, CEACAM6, DPP4, PANK1, CBR1, IGF1, TOB1, SLC10A1, AGT, GSTM3, DHDH, ECHDC3, AFM, RETSAT, FOXQ1,
IFI27L1, MASP2, HYKK, F12, LHPP, CLPX, SLC10A5, SUOX, RNF125, GSTM2, YPEL2, PON1, BCKDHA, RARRES2, EPB41L4B, FXYD1, ALDH1L1, TSC22D3, NIT2, AGXT, CHCHD10, ECM1, IGSF5, PPP1R3B, GNMT,
IYD, SLC67A1, FABP2, IGFALS, MMD, FDX1, CISD3, EVA1A, UROC1, SLC38A4, HPX, ACSS2, CPS1, CYB5B, ITIH4, STARD10, SLC8B1, PSG3, GCGR, SLC25A22, HPD, F7, SARDH, TTC39C, MBL2,
SLC6A12, ERRFI1, BST2, SLC38A3, HSD17B13, PCDH1, GGACT, ECHDC2, IFI27, C1RL, LECT2, CYP27A1, C4B_2, GSTA5, AKR1D1, SERPINC1, ABHD14B, H6PD, HAAO, GSTM1, SLC25A25, C4A, GCHFR, SLC45A3, S100A1,
DPYS, AMACR, ELOVL5, HAO2, ABCA6, TMEM106B, TPMT, PRELP, PSG7, MYO1E, HHEX, DPYD, C2CD2, SEC14L4, COQ8A, SLC3A1, CP, SDC4, PSG6, PIPOX, ACY3, MOCOS, CFHR1, ACOT12, APOC3,
BHMT2, SLC16A2, KMO, SLC7A2, LACTB2, PLS3, PHYH, CLEC2D, AADAT, MGAM, GPD1, C9, GPLD1, HPR, KHK, RBPMS2, SCP2, PSEN2, GPT2, APOE, AMDHD1, KYNU, GSTK1, C8G, SDR42E1,
TSPAN12, RGN, SLC6A13, SULT1A3, RXRA, CAMK1D, SDC2, ALDH2, SHPK, GSTA1, CEACAM7, CLU, NFIL3, C3, PGLYRP2, GABARAPL1, FAS, CLEC4G, CREB3L3, PDE9A, ABHD3, IFITM3, DDC, KYAT3, CEACAM1,
GC, ACAD11, CD302, DEPTOR, CYP2E1, ABCD3, AVPR1A, PM20D1, MGST1, FBP1, LSR, TLCD2, AFMID, BBOX1, EGFR, MAT1A, SLC25A20, CEACAM5, GSTA3, ASS1, AQP9, ALDOB, APOC1, IGFBP2, NR1H4,
PTPRB, ASL, NUDT7, ST3GAL3, SLC23A1, SLC46A1, PAH, HSD3B7, COMT, CTH, GLS2, SDC1, AZGP1, SLC25A47, HACL1, FAH, UOX, INHBC, SULT1A2, APOC4, PEMT, SELENOP, PPAT, SLC27A5, F9,
ARSG, GJB1, FAABTP, TTPA, CPT1A, IFITM2, CYP8B1, OCIAD2, CRP, OAF, SULT2A1, RAPGEF4, DMGDH, PXMP2, CDO1, HSPB8, ETNK2, F13B, KYAT1, NINJ1, XDH, KLF9, ACSF2, ENPEP, RNASE4,
APOF, SC5D, GHR, XKR9, ANG, CHN2, GPIHBP1, DCXR, SEC14L2, EPHX1, CROT, ANGPTL4, RIDA, PSG4, UGT3A1, ELOVL2, HRG, CISD1, FMO5, IMMP2L, MLYCD, KLF15, PLPP3, AGMAT, HP,
UGT3A2, CYP7A1, OAT, IFI27L2, HPGD, TTC36, ACSM1, CPN2, PTMS, ADHFE1, GSTA2, ARG1, QSOX1, FETUB, GFRA1, QDPR, SULT1A1, HMGCS2, CFHR2, SHROOM1, B2M, EPHX2, GADD45G, TMIE, PCSK6,
BTD, CLEC4F, NLRP6, CYB5A, OTC, ALDH6A1, RILP, ITIH1, MSRA, ASPDH, MACROD1, ACSM3, SLC25A15, INSIG2, TMPRSS6, IGFBP7, CAT, C4B, GOT1, ALDH8A1
